Relations of Homo sapiens LCA5 in curated interaction databases, through Pathway Commons

LCA5 interacts with ANKRD28 (IntAct/BioGRID) [PMID 26638075]; ARMC8 (IntAct/BioGRID) [PMID 28514442, 33961781]; BRI3BP (IntAct/BioGRID) [PMID 26638075]; CAMSAP1 (IntAct/BioGRID) [PMID 26638075]; CCDC138 (IntAct/BioGRID) [PMID 26638075]; CCDC66 (IntAct/BioGRID) [PMID 26638075]; CELSR2 (IntAct/BioGRID) [PMID 26638075]; CEP120 (IntAct/BioGRID) [PMID 26638075]; CEP131 (IntAct/BioGRID) [PMID 26638075]; CEP162 (IntAct/BioGRID) [PMID 26638075]; CEP170 (IntAct/BioGRID) [PMID 26638075]; CEP170B (IntAct/BioGRID) [PMID 26638075]; CEP44 (IntAct/BioGRID) [PMID 26638075]; CEP72 (IntAct/BioGRID) [PMID 26638075]; CFAP97 (IntAct/BioGRID) [PMID 26638075]; CKAP2 (IntAct/BioGRID) [PMID 26638075]; CLUAP1 (IntAct/BioGRID) [PMID 26638075]; COPS3 (IntAct/BioGRID) [PMID 26638075]; CSPP1 (IntAct/BioGRID) [PMID 26638075]; CTPS1 (IntAct/BioGRID) [PMID 26638075]; DCLK1 (IntAct/BioGRID) [PMID 26638075]; DVL2 (IntAct/BioGRID) [PMID 26638075]; DYNLL1 (IntAct/BioGRID) [PMID 26638075, 35271311]; DYNLL2 (IntAct/BioGRID) [PMID 26638075, 27173435, 35271311]; ENTR1 (IntAct/BioGRID) [PMID 26638075].
LCA5 interacts with FAM161A (BioGRID) [PMID 25018096]; FKBP4 (IntAct/BioGRID) [PMID 26638075]; GCC1 (IntAct/BioGRID) [PMID 32296183]; GPATCH1 (IntAct/BioGRID) [PMID 26638075]; GTSE1 (IntAct/BioGRID) [PMID 26638075]; HAUS3 (IntAct/BioGRID) [PMID 26638075]; HAUS6 (IntAct/BioGRID) [PMID 26638075]; HAUS7 (IntAct/BioGRID) [PMID 26638075]; HAUS8 (IntAct/BioGRID) [PMID 26638075]; IFT172 (IntAct/BioGRID) [PMID 26638075]; IFT20 (IntAct/BioGRID) [PMID 26638075]; IFT22 (IntAct/BioGRID) [PMID 26638075]; IFT25 (IntAct/BioGRID) [PMID 27173435]; IFT27 (IntAct/BioGRID) [PMID 26638075, 27173435]; IFT46 (IntAct/BioGRID) [PMID 26638075]; IFT56 (IntAct/BioGRID) [PMID 26638075]; IFT57 (IntAct/BioGRID) [PMID 26638075]; IFT70A (IntAct/BioGRID) [PMID 26638075]; IFT74 (IntAct/BioGRID) [PMID 26638075]; IFT80 (IntAct/BioGRID) [PMID 26638075]; IFT81 (IntAct/BioGRID) [PMID 26638075]; IFT88 (IntAct/BioGRID) [PMID 26638075]; IPO5 (IntAct/BioGRID) [PMID 26638075]; IPO7 (IntAct/BioGRID) [PMID 26638075]; IPO8 (IntAct/BioGRID) [PMID 26638075].
LCA5 interacts with KCTD12 (IntAct/BioGRID) [PMID 26638075]; KIAA0753 (IntAct/BioGRID) [PMID 26638075]; KIF14 (IntAct/BioGRID) [PMID 26638075]; KNOP1 (IntAct/BioGRID) [PMID 26638075]; KPNB1 (IntAct/BioGRID) [PMID 26638075]; LUZP1 (IntAct/BioGRID) [PMID 26638075]; MAEA (BioGRID) [PMID 33961781]; MAP7 (IntAct/BioGRID) [PMID 26638075]; MAP7D1 (IntAct/BioGRID) [PMID 26638075]; MAP7D2 (IntAct/BioGRID) [PMID 26638075]; MAP7D3 (IntAct/BioGRID) [PMID 26638075]; MAP9 (IntAct/BioGRID) [PMID 26638075]; MAPRE1 (IntAct/BioGRID) [PMID 26638075]; MED4 (IntAct/BioGRID) [PMID 26638075]; MRTFA (IntAct/BioGRID) [PMID 26638075]; MTUS1 (IntAct/BioGRID) [PMID 26638075]; NAP1L1 (IntAct/BioGRID) [PMID 26638075]; NAP1L4 (IntAct/BioGRID) [PMID 26638075]; NEDD1 (IntAct/BioGRID) [PMID 26638075]; NIN (BioGRID) [PMID 28718761]; NINL (BioGRID) [PMID 28718761]; NOC4L (IntAct/BioGRID) [PMID 26638075]; NSUN2 (IntAct/BioGRID) [PMID 26638075]; NUP155 (IntAct/BioGRID) [PMID 26638075]; OFD1 (IntAct/BioGRID) [PMID 26638075].
LCA5 interacts with PCM1 (IntAct/BioGRID) [PMID 26638075, 34079125]; PGK1 (IntAct/BioGRID) [PMID 26638075]; PHB1 (BioGRID) [PMID 27025967]; PIBF1 (IntAct/BioGRID) [PMID 26638075]; PLK1 (IntAct/BioGRID) [PMID 26638075]; PPA1 (IntAct/BioGRID) [PMID 26638075]; PSME3 (IntAct/BioGRID) [PMID 26638075]; PTCD3 (IntAct/BioGRID) [PMID 26638075]; PYCR1 (IntAct/BioGRID) [PMID 26638075]; RBM15 (BioGRID) [PMID 26638075]; RCN1 (IntAct/BioGRID) [PMID 26638075]; RCOR3 (IntAct/BioGRID) [PMID 25416956, 32296183]; RET (BioGRID) [PMID 26638075, 34079125]; RPGRIP1L (IntAct/BioGRID) [PMID 26638075]; SPATA24 (IntAct/BioGRID) [PMID 26638075]; SRPK2 (IntAct/BioGRID) [PMID 23602568]; SSBP1 (IntAct/BioGRID) [PMID 26638075]; SSNA1 (IntAct/BioGRID) [PMID 27173435, 28514442]; SSX2IP (IntAct/BioGRID) [PMID 26638075]; SUFU (IntAct/BioGRID) [PMID 32296183]; SUPT5H (IntAct/BioGRID) [PMID 26638075]; TBC1D31 (IntAct/BioGRID) [PMID 26638075]; TCHP (IntAct/BioGRID) [PMID 26638075]; TDRD3 (IntAct/BioGRID) [PMID 26638075]; TFIP11 (IntAct/BioGRID) [PMID 26638075, 32296183].
LCA5 interacts with TIMM13 (IntAct/BioGRID) [PMID 26638075]; TRAF3IP1 (IntAct/BioGRID) [PMID 26638075]; TRAF7 (IntAct/BioGRID) [PMID 26638075]; TRIM2 (IntAct/BioGRID) [PMID 26638075]; TRIM26 (IntAct/BioGRID) [PMID 26638075]; TRIM27 (IntAct/BioGRID) [PMID 26638075]; TRIM36 (IntAct/BioGRID) [PMID 26638075]; TSPYL1 (IntAct/BioGRID) [PMID 28514442, 33961781]; TXLNA (IntAct/BioGRID) [PMID 25416956]; UBA2 (IntAct/BioGRID) [PMID 26638075]; UBE2O (IntAct/BioGRID) [PMID 26638075]; VPS35 (IntAct/BioGRID) [PMID 26638075]; VWA8 (IntAct/BioGRID) [PMID 26638075]; WDR62 (IntAct/BioGRID) [PMID 26638075]; WDR83 (IntAct/BioGRID) [PMID 26638075]; WRAP73 (IntAct/BioGRID) [PMID 26638075]; XPO5 (IntAct/BioGRID) [PMID 26638075]; YWHAB (IntAct/BioGRID) [PMID 26638075]; YWHAE (IntAct/BioGRID) [PMID 26638075]; YWHAG (IntAct/BioGRID) [PMID 26638075, 28514442, 33961781]; YWHAH (IntAct/BioGRID) [PMID 26638075]; YWHAQ (IntAct/BioGRID) [PMID 26638075]; YWHAZ (IntAct/BioGRID) [PMID 26638075]; ZNF622 (IntAct/BioGRID) [PMID 26638075]; ZNHIT1 (IntAct/BioGRID) [PMID 26638075].